Gene set: TGFB2
Species: Homo sapiens
Database: Harmonizome dataset Pathway Commons Protein-Protein Interactions
Description: transforming growth factor, beta 2. This gene encodes a member of the transforming growth factor beta (TGFB) family of cytokines, which are multifunctional peptides that regulate proliferation, differentiation, adhesion, migration, and other functions in many cell types by transducing their signal through combinations of transmembrane type I and type II receptors (TGFBR1 and TGFBR2) and their downstream effectors, the SMAD proteins. Disruption of the TGFB/SMAD pathway has been implicated in a variety of human cancers. The encoded protein is secreted and has suppressive effects of interleukin-2 dependent T-cell growth. Translocation t(1;7)(q41;p21) between this gene and HDAC9 is associated with Peters' anomaly, a congenital defect of the anterior chamber of the eye. The knockout mice lacking this gene show perinatal mortality and a wide range of developmental, including cardiac, defects. Alternatively spliced transcript variants encoding different isoforms have been identified. [provided by RefSeq, Sep 2010] (NCBI Entrez Gene Database, 7042)
Link: http://www.ncbi.nlm.nih.gov/gene/7042
Set type: interacting protein
Association: protein-protein associations from low-throughput or high-throughput protein-protein interaction data
Measurement: association by data aggregation

Genes (30):
APP, BAMBI, BMP2, CCN2, CEBPA, DAXX, DCN, ENG, FKBP1A, FMOD, HRAS, LTBP3, MAP3K7, MAP3K7CL, NRAS, PZP, RRAS, SMAD1, SMAD2, SMAD3, SMAD9, TGFB1, TGFB3, TGFBR1, TGFBR2,
TGFBR3, TGFBRAP1, UBC, VASN, VTN
